Organism: Homo sapiens
Source: Harmonizome dataset GWASdb SNP-Phenotype Associations
Set type: phenotype
Association: gene-phenotype associations by manual GWAS curation
Measurement: genetic association by data aggregation from genome-wide association and other genetic association studies

Genes (44):
- HBB (hemoglobin subunit beta)
- OR51F1 (olfactory receptor family 51 subfamily F member 1)
- OR51B5 (olfactory receptor family 51 subfamily B member 5)
- ABO (ABO, alpha 1-3-N-acetylgalactosaminyltransferase and alpha 1-3-galactosyltransferase)
- ATP2B4 (ATPase plasma membrane Ca2+ transporting 4)
- CDH13 (cadherin 13)
- POMGNT2 (protein O-linked mannose N-acetylglucosaminyltransferase 2 (beta 1,4-))
- ZNF804A (zinc finger protein 804A)
- DDC (dopa decarboxylase)
- NR1I2 (nuclear receptor subfamily 1 group I member 2)
- OR51E2 (olfactory receptor family 51 subfamily E member 2)
- MAST2 (microtubule associated serine/threonine kinase 2)
- DIS3L2 (DIS3 like 3'-5' exoribonuclease 2)
- SLC24A3 (solute carrier family 24 member 3)
- PLXNA4 (plexin A4)
- MTHFD1L (methylenetetrahydrofolate dehydrogenase (NADP+ dependent) 1 like)
- CNNM1 (cyclin and CBS domain divalent metal cation transport mediator 1)
- PLEKHA6 (pleckstrin homology domain containing A6)
- PRKN (parkin RBR E3 ubiquitin protein ligase)
- FAM53B (family with sequence similarity 53 member B)
- CIAPIN1 (cytokine induced apoptosis inhibitor 1)
- MAML2 (mastermind like transcriptional coactivator 2)
- STON2 (stonin 2)
- WWOX (WW domain containing oxidoreductase)
- MEIS1 (Meis homeobox 1)
- MTMR10 (myotubularin related protein 10)
- HNMT (histamine N-methyltransferase)
- POLR2C (RNA polymerase II subunit C)
- TSHZ2 (teashirt zinc finger homeobox 2)
- STAC (SH3 and cysteine rich domain)
- HNRNPUL1 (heterogeneous nuclear ribonucleoprotein U like 1)
- OR13D1 (olfactory receptor family 13 subfamily D member 1)
- CHST11 (carbohydrate sulfotransferase 11)
- GABRG3 (gamma-aminobutyric acid type A receptor subunit gamma3)
- LRRTM4 (leucine rich repeat transmembrane neuronal 4)
- LOC648987
- RYR2 (ryanodine receptor 2)
- ZNF329 (zinc finger protein 329)
- HIVEP3 (HIVEP zinc finger 3)
- OPCML (opioid binding protein/cell adhesion molecule like)
- LOC400927
- LINC01587 (long independently transcribed non-coding RNA 1587)
- DCLK1 (doublecortin like kinase 1)
- DEPTOR (DEP domain containing MTOR interacting protein)

Set: retinal coloboma
A notch or cleft of the retina. (Human Phenotype Ontology, HP_0000480)
Link: http://jjwanglab.org/gwasdb/gwasdb2/gwasdb2/go_trait/HP:0000480
